# PD092875

Organism: Homo sapiens
Source: Probes & Drugs

Targets (4):
- HTR2A (5-hydroxytryptamine receptor 2A): biochemical pActivity 5.5
- DRD2 (dopamine receptor D2): biochemical pActivity 6.91
- HTR7 (5-hydroxytryptamine receptor 7): cellular pActivity 7.3
- HTR1A (5-hydroxytryptamine receptor 1A): biochemical pActivity 6.77; cellular pActivity 6.78
